Organism: Danio rerio
Source: ZFIN single-gene phenotypes, by affected structure or process
Aspect: zebrafish anatomy

Genes whose perturbation gives this phenotype (3):
- pax2a (paired box 2a): (has fewer parts of type neuron) pax2a<th44/th44> ZDB-PUB-970210-15
- cep55l (centrosomal protein 55 like): (spatial pattern) cep55l<uy25/uy25>; rw0Tg ZDB-PUB-190801-24; (decreased size) cep55l<uy25/uy25>; rw0Tg ZDB-PUB-190801-24; (disorganized) cep55l<uy25/uy25>; rw0Tg ZDB-PUB-190801-24
- phox2a (paired like homeobox 2A): (decreased size) phox2a<m812/m812> ZDB-PUB-991129-3; (decreased size) phox2a<m811/m811> ZDB-PUB-991129-3

Phenotype: oculomotor nucleus
Identifier: ZFA:0000553
Synonyms: motor nucleus III; nIII
Parent terms: is a tegmental nucleus; part of tegmentum
